# glycerophospholipid phospholipase A1 activity

Organism: Escherichia coli K-12
Source: Gene Ontology annotations
Aspect: molecular function
Evidence codes: IEA electronic annotation; TAS traceable author statement

Catalysis of the reaction: a 1,2-diacyl-sn-glycero-3-phospholipid + H2O = a 2-acyl-sn-glycero-3-phospholipid + a fatty acid + H+. Note that the substrate has a diacyl group attached to the glycerol group.

Genes annotated directly (1):
- pldA (outer membrane phospholipase A): enables, TAS PMID:11371166; IEA

Identifier: GO:0008970
Parent terms: is a A1-type glycerophospholipase activity
